Organism: Mus musculus
Source: Enrichr library ESCAPE
Set type: gene sets from embryonic stem cell studies: binding targets, perturbation responses, interactions and screen hits
Resource: http://www.maayanlab.net/ESCAPE/

Up-regulated or higher (796):
Synpo2l, Gpx2, Sh3pxd2a, Wdfy4, Pdgfra, Sfrp5, Wnt7b, Islr, B930042K01Rik, Cdhr1, Egr4, Dsc1, Txn1, Tcea3, Lnx1, Meox1, Lgals12, Gabra3, Plac1, Tinagl1, Frem2, Nek5, Igtp, Tmem54, Spata22,
Pde4b, Serpinb6c, Upk3bl, Actl7b, Fxyd4, Kcnh8, Ap3b2, Slc22a4, Stra6, Svopl, Prr19, Irf1, Cplx2, Rarres1, Krt9, Kcnk6, Npm3, A230107N01Rik, Rnf39, Chdh, Hpcal4, Stc2, Saa2, EG619965, Elmo1,
Ldhb, Otud6a, Pdzk1, Bst2, Ttpa, Amot, Hoxb8, Mpst, 1110032F04Rik, Arhgap24, Slitrk4, Kcns1, Sytl3, Slc7a9, Cabp4, Fgf18, Rasgrp1, Mex3b, Bmp7, Pxdc1, Or1n2, Vrtn, Nrk, Tdpoz1, Esrp1,
A330094K24Rik, Usp29, St6galnac2, Slc40a1, Prkcg, Cdk15, Nxph3, Ptgds, Snora62, Rgs2, Prag1, Twist2, Gm5086, Pramel13, Fap, Glipr1, Mkx, Gimap1, Metrn, Zfpm2, Rnf122, Esx1, Defb42, 5031425E22Rik, Irgm1,
Serpinb1a, Gpr83, Osm, BC048679, Mcmdc2, Syt4, Vwa1, Dhrs3, Rnf213, Xist, Serpinb6d, 1700069L16Rik, Cdcp1, Cd274, Gjb5, Dram1, Spats2l, Sestd1, Parp12, Slc41a2, Nsg2, Or52a20, 2200002J24Rik, Vmn1r185, Dlx1as,
9330162G02Rik, Gfi1b, Gjb1, Zc3hav1l, Idi2, Aadat, Kynu, Tmem116, Adh4, Krt17, Or13c7e, Fxyd7, Foxn4, Msln, Rab19, Astn1, Crabp2, Ribc2, Tcl1, Uba7, Psmb8, Chtf8, App, Zfp677, Bcl11b,
Rasl10a, Gm38414, Atp2a1, Piwil1, Btla, Jrkl, B930049P21Rik, Tmem130, Padi3, Ifi35, Dok5, Gdap1, Glod5, Ighv1-80, Acta1, Loricrin, Ramp2, Tnnt3, 4930455B14Rik, Cda, Lsm14b, Acp4, Dpy19l1, Insl3, Ccdc89,
Rhox9, Afap1, Platr9, Phlpp1, Rnf182, Lef1, A230006K03Rik, Cys1, Lxn, Trim67, Cd164l2, Sgce, Spon1, Grem1, Prom2, Plb1, Parp9, Ifna6, Slc16a9, Cfap45, Slc23a2, Notum, Pdzrn3, Prrt3, Rbm47,
Khdc1c, Il17rb, Dnmt3b, Lurap1l, Cthrc1, A830092I05Rik, Anks1b, Cldn4, Ifit2, Dusp26, Mup4, Celrr, Zp3, B630019K06Rik, BC066135, Cd109, Lrrc8c, Cmpk2, Urgcp, 1810007D17Rik, Tatdn2, Fhl2, Clxn, Casp1, Epb41l5,
Pyy, Krt79, Trim14, C230024C17Rik, 4930599N23Rik, Pou5f1, Pde5a, Nmi, E2f2, Lix1, Atp6v0a4, Fabp7, Rhox6, Ifi27l2a, Pla2g4e, Shroom3, Ntrk3, Card11, Pof1b, Gbp2b, Or4c105, Mir124-2hg, Radx, Dmrt3, Phkg1,
Gm11346, 5033430I15Rik, Nat2, Kng2, Nckap1, Cacna1g, Plac8, Chst1, Hsd17b6, Pkib, Nkx2-2, Nobox, Ngb, Fgfbp1, Zfp946, Plcxd1, Pdpn, Misp3, Thbs1, Abcg1, Pbld1, AU021092, Hs6st1, Cdx2, Ackr4,
Cmah, Syt5, Zfp758, Moxd1, Ctps2, Nfatc1, 1700014B07Rik, Myom2, Rtl5, Il15ra, Ms4a2, Pdlim4, Mtfp1, Gls, Syt1, Or5b117, Gbp6, Vmn2r26, Fank1, Oc90, Meox2, Lefty1, Syt13, Otog, Lratd2,
1810065E05Rik, Dppa3, Ccdc136, Sprr2g, Chp2, Fam3d, Slc26a9, Naip2, Creg2, BC017612, Wt1, Itsn1, Tnp1, Tmem213, Krt1c, Wnt3a, Il18, Cyp3a13, Vax2os, 4933412E12Rik, Gcm2, Csrp1, Plbd1, Sema6a, Ifi204,
Pcdhb12, Dnai7, Eef2k, Erap1, Prdm1, Slc39a10, Gpx6, Adam34, Camk2a, Sox1, Retnlg, Ak3, Cdc42ep5, Gpm6a, Sgo2b, Psors1c2, Tmprss5, Tgfbr2, Obox6, Wnt3, Rasd1, Icam2, Gbp2, Myl10, EG668730,
Ankrd61, Ido1, Plekhs1, Hdc, Aurkc, Igf2os, 9130008F23Rik, Nnmt, Isg15, Prss22, Cfap299, 6030442E23Rik, Cplx4, Hecw1, Pkp2, Vwa5b1, Cd79a, Fezf2, Iqcf5, Raly, Serpina3g, Ap1m2, Krt42, Frrs1l, Aspa,
Mageb11, Ctsk, Ccl20, Hoxc10, Frmd7, P3h2, Ly6c2, Fasl, Or4c116, Bmpr1b, Vasn, Proc, Mdfic, Apof, 2610528J11Rik, Saal1, Leat1, Blnk, Fgf21, Trim12c, Sema3e, Mesd, Myh3, Scg3, Efemp1,
A730049H05Rik, Dcn, Fmn2, Rims1, Cacna2d2, Sult1c2, Tmem35a, Slc5a4b, Hs6st2, Nxn, Sh3rf2, Gbp3, Bmper, USP-PS, Hoxc4, Lamtor2, St8sia4, Gm9927, Sphkap, Myl4, Kis2, 4932412D23Rik, Cidec, Reno1, E030030I06Rik,
Patj, Pknox2, Pigt, Doc2b, Rhox4d, Slc2a6, Dkk1, Mobp, Smim5, Csgalnact1, Mal2, Tmem278, Magea9, 2210016H18Rik, Slc18b1, Gstm2, Asprv1, C130073F10Rik, Flnc, Scn3a, Fgf20, Sox18, Mt4, Tasp1, Kcnk1,
Rem2, Plet1, 5330434G04Rik, Oas1e, Pla2g10, Spns2, Trpa1, Mucl3, Wnt8a, E030044B06Rik, Fbxw16, Mob3c, Arhgap28, Lrrk2, Igf2bp1, Asah2, Ldhc, Slc38a3, Snph, Ggt5, Matk, ABP1, Tmem184a, D730045A05Rik, Vsir,
Abo, Sfmbt2, Elovl7, Zscan5b, Lilrb4a, Rtp4, Nsmaf, Or2y12, Pcdha4, Dsg1a, Galr2, Htr5b, Muc19, Mup20, Ifit1, Lurap1, Bnipl, GM667, Cntnap2, Fgf5, C77484, Kbtbd13, Snai2, Socs4, Itgb8,
Mmp2, Prss8, Tfec, Ogn, Rhox4g, Ninl, Vgll2, Or5w17, Pla2g12b, Cabs1, Sytl2, Clec2d, Fam110c, Rnf112, Cp, 4930429H19Rik, Spint5, Pde2a, Scg5, Raet1a, H2-T22, Tmem100, Ltc4s, Or11g1, Krt7,
Bik, D7Zem2, Igkv4-91, Sftpd, Prrx1, E130006D01Rik, Aox3, Gjb3, Pf4, Aopep, Dlx6, Tns4, Rac2, Ovol2, Sertad4, 5033406O09Rik, Alox12e, Rfx6, Dab2, Trpm6, Shc3, Rai1, Slc5a5, Wdr95, D830014E11Rik,
Grid2, BC037703, Cdh11, Ackr3, Cnksr3, Id4, Xlr5a, A830036E02Rik, Lypd6, Lypd6b, Barx2, Zfp493, Igkv16-104, Lima1, Fam50b, Pnma8a, Jak2, Slc25a24, Gm52599, Cfc1, Oog1, Arhgap8, BC065403, Srgn, 9030625G05Rik,
Acss1, Spo11, Ppfia2, Id2, 2310047K21Rik, Vwa5a, Cited4, Dtx3l, Gucy1a1, Herc6, Klhl13, Etv2, Fam184b, Mgarp, Cd80, Aoc3, Slc68a2, Dpysl3, Cxcl10, 4833419E13Rik, Or2ag2b, Hsbp1l1, B2m, Slc16a10, Lgals2,
BC005764, Neurog3, Olig3, Id3, Egr2, Slc13a4, Cpvl, Synj2, Scn2b, Stat4, Tdrd5, LOC676330, Zfp454, Trpc6, Sox17, Pirt, Gata6, Zyg11a, Chrna1, Mrps24, Arsb, Pla2g5, Fam236c, Oas1d, 1700100L14Rik,
C1ra, Oas1g, Lrrn4, Obox3, 9430078K24Rik, A630010A05Rik, Rab33a, Ifi47, Crisp1, Tnnc2, Tceal5, 9330132A10Rik, 2310065F04Rik, Gm11961, Alppl2, H2-M10.1, Il15, Rgs1, Esrp2, Raet1d, Triqk, Psme2, Tmt1a, Tanc2, A830018L16Rik,
Vmn1r231, Vmn1r74, Lfng, Nlrp9b, Pla2g4a, Il10ra, Frg2f8, Or10al3, Gabrr1, Ccer2, Has1, Igfbp5, Lhpp, Oas1c, Aldh1a1, Igsf23, 9630013K17Rik, DBPHT1, Tmprss11c, AW011956, Cubn, Prm1, Crhbp, Krt16, Plxna4,
Gm6921, Cdx4, Alpk3, Klf13, Trim21, Cxcl11, Tfap2b, Lce1i, Cldn10, Prss47, Maml2, Sfrp4, Vwde, Arl4c, Rpe65, Stfa1, Id1, Cysltr1, Plaur, BC049702, Pappa2, Glipr2, Zdhhc14, Klb, Psmb10,
Spmip11, BC019510, Fgfr2, Gramd2b, Dnajc6, Tmem200a, Gbp5, Hbb-bh1, B3gat2, Ntng2, Rnf217, Calr4, Dleu7, BC050777, Dmrt1, C8g, Vwa3b, Cfap206, Cldn6, Pth1r, Rnf152, Khdc3, Ttc9b, Rnf151, Ascl2,
Tph1, Gpr20, AI317395, Mup8, Vgll3, Tm4sf5, Mfsd2a, Pdzd7, Ighd2-4, Brme1, Tmprss4, Orly, Or9a2, Map6, Myh8, H2-T10, Cd96, 1700048O20Rik, Slc10a4, Glt1d1, 9230110I02Rik, Or6p1, Tmem45a, Grifin, Gabrp,
Gm16489, Acsl5, Abcb11, Saa3, Ccl25, Igf1, Rassf4, Six3, Tacstd2, Stra6l, Selenop, Armh1, Rbm41, C130089K02Rik, Pigw, Tgtp1, Prr33, Slc6a7, Serpina1c, Tapbpl, Malt1, Pcdh18, Tac4, Capn5, Zcchc12,
Atp10a, B230362B09Rik, Cd2, Foxa2, Msc, Kcne3, Inava, Was, Sel1l3, Pdgfb, Zdhhc19, Marveld2, Dapk2, Ube2u, Stmn4, 1810019D21Rik, Oas1a, Dnase1, Rnf180, Prlr, Itpr2

Down-regulated or lower (1006):
C230057M02Rik, Inca1, ODZ3, Atp13a4, 1700003I16Rik, Chchd10, Slc9a2, Bmyc, H2-D1, Rimbp2, LOC433390, Sox21, 5031438A03Rik, Olfml2a, Speer4d, Xlr4c, TMEM28, Ccdc112, Ccr6, Or5an1c, Hoxaas2, C78692, Defa4, Frem3, A930018O16Rik,
0610009L18Rik, Tmem260, Angptl3, Skint11, Hoxa1, Or10d1, 3300002A11Rik, Pamr1, Lgr4, H2ac10, Slx, BC006965, AU022855, Ptchd1, Socs5, Antxrl, Slc18a1, 2310031A07Rik, Tmem207, Btg1c, Pax6, Drc3, Hoxc9, Mybphl, Exoc3l2,
Ttn, Slc22a16, Ppp1r14d, Sox5, Abat, Dmrtb1, Ncam1, Mcc, Ugt1a5, Gm15850, Crocc2, Insm1, Mocs2, Kif17, Ebf1, B020011L13Rik, Ccdc88a, Fbxw13, Gdnf, Adam32, Svop, Pou6f1, Tssk1, Neu2, B230369F24Rik,
Rcan2, Slc35d3, Tet3, Slc35f4, LOC100038746, Ino80, Ptprt, Palmd, Hoatz, Dnajb13, Plekhh1, Vmn1r219, G630064G18Rik, Smarcd3, Gbp8, 1700021A07Rik, Gm5475, 4933435F18Rik, Mtcl3, 4930515G16Rik, Gucy2d, Abhd17a, E2f7, Slc2a4, Nckap1l,
Ccer1, Tff3, Defa-rs10, mt-Co2, 4930402C01Rik, Prrg4, Igkv4-57, Prss37, Rpl11, Tmtc2, Mm2pr, Abcb5, Cd207, Or14j6, Bmi1, Sp2, Zfp318, Atp1a4, Brdt, Znrf4, Stat5b, Twnk, Krt75, Hpx, 2810047J09Rik,
Sbspon, LOC552880, Ypel2, Krt71, Stpg3, Samd12, 5430440P10Rik, Rps9, GM799, Igkv4-77, Armc3, Zswim9, Prkg1, Dcaf12l1, Stxbp5l, Hoxa11os, Klk5, Myo3a, E130202H07Rik, Trnp1, Cfap100, Dnm3os, A830058I18Rik, Peli3, 2210409E12Rik,
Runx1t1, LOC380994, Cep350, Zg16, Zfp998, AU018829, Terc, Mkrn1-ps1, Ccdc148, Nectin1, Arsa, Ly6e, Ppp1r2-ps7, Creb3l1, Or4c108, Igkv1-135, Art4, A930024E05Rik, Cacna1h, 1500015L24Rik, Mycbpap, Cage1, LOC270362, Tulp1, 1700084P21Rik,
AU015228, Hsf5, Gm5126, Mir22hg, Gm5619, Klk10, Lbhd2, Adam25, Zfp518a, Wfdc6a, Dlx6os1, LOC432596, Scrt2, Fam241a, Gm867, Pla2r1, Chmp4b, Ablim3, Strn, Aftph, Pard3, Ccdc149, Unc13d, Gm9895, 1700060C20Rik,
6030407O03Rik, Slc2a1, Foxg1, Plekhn1, Atp2b2, Gpr137c, Ebf4, Tmem80, Snx25, 4931419H13Rik, Cdkn1c, Ano1, Ttc24, 1810063I02Rik, Rtf1, Csta1, 6430548M08Rik, Hoxd11, Epas1, Or4c120, Sall3, Usp9y, Rplp2, Chrm3, Cyp26b1,
RP23-433P19.11, 2210406O10Rik, Hepacam, Cpz, 1700088E04Rik, Malat1, Nbeal1, Gzmd, Or8g34, C77614, A930001C03Rik, Sult2a2, Heg1, Heca, Hamp2, EG628561, Arl4d, Klra7, Arhgef10l, 4930558J18Rik, Psrs2, Slc5a4a, Tbx15, Myoc, EG640081,
Krtap31-1, Gm5821, Ca9, Ms4a6d, Spag4, A730041O05Rik, Smim45, Zfp353-ps, Oxr1, Wfdc12, Xlr5c, Arg2, Lrrc28, Elapor2, Ccdc154, Cttnbp2, Zc3h12a, Klk1b8, AB041803, Tcta, Podxl2, Vil1, Tpm2, 2900026A02Rik, Klhl29,
Gm8229, Disc1, Gm6480, Creb3l3, Slc8a2, Plcd4, Dnajb8, D1Ertd646e, Loxl4, 2900041M22Rik, 5033426E14Rik, Dst, Gpr160, Trpt1, Or8b35, Pax8, Igh-VX24, Igh-V3660, Hoxd9, Zim1, Cpa1, Pmfbp1, Polr3gl, Gm11696, Gdf5,
Zfy2, Rhbdl3, 1700030M09Rik, Or52r1, Chrng, Or2ag17, Lamp2, Itga8, A730011C13Rik, Gm6985, Ccl12, Nmrk2, Slc67a1, Cfap161, Tmem178, Zmat4, Itih6, LOC545174, Rapgef3, Bmp8a, Rps27a, Spata25, 1810034E14Rik, Cps1, Nme-ps1,
Elp4, Foxj1, 5330430C04Rik, Rps20, Zpbp2, Dglucy, LOC432488, Elmod1, Gm12680, Cfap68, 9430085M18Rik, Tmem121b, 1700093J21Rik, Srek1, Gm5590, Wnt6, Vim, Rfx8, Gfra1, Blk, Ate1, Flvcr2, Nxpe3, Or5m13b, Pnck,
1700016D18Rik, 6530437J22Rik, Cyp19a1, Tmem151a, Accsl, 9330209N08Rik, Fam217b, Pla2g2c, Vax2, Tnfsf13os, Vstm2b, Or8b3, Hk1os, Cotl1, Hoga1, Thrb, Prima1, Kdm2b, a, Gip, 1700028K03Rik, Ffar4, Dscaml1, Cfap46, Pax7,
Clspn, 2310043L19Rik, Tle3, Ankrd6, Mlh3, BC032203, Zc3h6, Pmch, Rdh5, Smim24, Megf6, 4930426I24Rik, Dbhos, Mmrn2, Cyp2d26, Stfa2, Abcb1b, Hoxd1, Ccdc150, Pde1c, Ccdc39, Gm5606, Gng7, Dleu2, Shc2,
Ccdc188, Rnf212, Lhx9, Duox2, Mfsd12, D430041D05Rik, Alox12b, H2bc22, Prmt8, Gabbr1, Eif4g3, Pts, Fam3b, Cldn20, Hspb1, F8, Apoe, Pla2g4c, 9530091C08Rik, Utp14b, Cmtm2b, Myef2, 4633402D09Rik, Fam217a, Laptm5,
Kcnd2, 2310003L06Rik, EG625445, Il11ra2, BC049352, Fam221b, Esp1, Ccdc28b, Prm3, Cst13, Katnip, Cd37, Or5w18, C130063K03Rik, 2310030A07Rik, Tlx3, Lgr6, Kifc1, Pea15a, Lyl1, Basp1, Cnnm1, Slc22a13b, 4933414I15Rik, Heph,
Or5g25, Pramel3c, Erc2, Ptger3, Scaf1, E130112N10Rik, B3galnt2, Adcy2, Mfrp, Kcnj11, Vsig2, H4c9, Padi2, BC034902, 4930506C21Rik, Ptprtos, Or51k7, Sycp3, Strip2, Meis1, F830210D05Rik, Rhbg, Trim8, Defa1, Zfp207,
Styxl1, Tamalin, Igkv4-63, LOC634083, Ubr4, Vmn1r192, Hexb, Nkx2-3, Stom, Aldh1a3, 1700028I16Rik, Drd3, V1RD2, Col20a1, D830030K20Rik, Spmip7, 6030458C11Rik, A230055J12RIK, Mcam, Igkv1-131, 1700019M22Rik, Trim36, Gfra3, Hnf1a, Klk8,
Nr1h4, Cacna2d3, Efcab8, Nebl, Lonrf2, 1700006J14Rik, AV226208, Kcna6, Cldn15, Tesc, Runx2, Htr1b, Umod, Snn, Gm5091, Foxc1, Adamtsl1, D630039A03Rik, Mapre3, E030013I19Rik, Msantd1, A230072E10Rik, Inhca, Chad, D430040D24Rik,
Eef1a1, St8sia6, Zdhhc15, Trim52, Fn3k, Gm5124, 9330159F19Rik, Or7e166, 1700042O10Rik, AI854517, 2310069B03Rik, Tmem51os1, A330009N23Rik, Grin1, Vmn1r212, Resp18, Pcdhac1, Tbx3, 4930449E01Rik, B130006D01Rik, C030010C08Rik, Serpinb8, Nacc2, Nlrx1, Rps28,
Mras, Platr26, Gm94, Cldn23, Tafa3, Srrm3, Hydin, 5730424H11Rik, Spink1, Igkv4-55, Angpt1, 4930515G13Rik, H4c12, 1700001F09Rik, Defa17, Ptprn, Myrfl, Disp2, Ssxb3, Igkv3-9, Slc12a8, Siglech, Spock3, Zfp422-ps, Erv3,
Mymk, Gxylt2, Srrm4os, Fhod3, Gm1553, GM3120, C230031I18RIK, Ppara, Skor1, Tmie, Dtd1, Tfap2d, Nav3, Or1j13, 1700010I14Rik, Eci3, Krtap4-13, Vmn1r32, Tal2, Sp110, D330025C20Rik, Adrb1, Rpl32-ps1, Isl1, Mycbp2,
Bcorl1, Srr, Tmem243, Mpped1, Or8g2b, Xirp2, Npas4, Htra1, Pkhd1, Klk1b11, Uhmk1, C4b, Fbxl7, Bud13, Spata31d1e, Spaca1, 4930578G10Rik, Or6a2, Lman2l, Rps17, Plekhg1, Ermap, Pabpn1l, 2310043M15Rik, Gm13344,
Srgap1, 1700031M16Rik, Gm9796, Speer5-ps1, Proca1, Pcx, H6pd, Flt4, 1700023G08Rik, 1110059G10Rik, Adad1, 4732416N19Rik, Pou6f2, Ankrd22, C2cd4c, Hspa8, Gm4761, D15Ertd509e, Cd24a, Vegfc, Rps6ka1, Etohi8, Kif26a, Rspo3, 5730414N17Rik,
C8a, Or56b1b, Hoxc11, Vps37d, Cux2, Coxfa4l2, 2310058D17Rik, Gm6754, Slc38a5, 4921516A02Rik, Usf2, Hgd, Arpin, Mgll, 2810029C07Rik, Gm4856, Tbx18, Apol10b, A2m, F830001A07Rik, Cyp2d13, Tnni3k, mt-Co3, Lgi4, Kcnab2,
4930405A21Rik, Uvssa, A930007I19Rik, Wfdc15a, Lama1, 5330439M10Rik, Hbegf, Prdm6, Gm525, Gml2, Ren1, A730094L24Rik, Nsl1, Vmn1r201, 4930579M01Rik, St3gal1, BC026513, Dlg2, Or13d1, Rbm20, Pold4, Ddit3, 9330159N05Rik, Sord, Lctl,
Or5w20, Iglv1, Nupr2, Defb25, Cimip2b, C330002G04Rik, Lix1l, Sox6, Trarg1, Aqp9, mt-Cytb, C030014I23Rik, Or1n1b, Kctd19, Kcnmb1, Prss51, Txlnb, Whamm, Hoxc12, Wdr64, Fndc7, Zranb1, Rack1, Slc6a1, Akr1e1,
Boc, Eif1ad15, Robo3, Csmd2, 4930518P08Rik, Slc52a3, Dhh, Tnfaip8l2, Tinf2, Gm5084, Irx2, A730098A19Rik, 4930447J18Rik, Tmem217, 9430096G21Rik, Cfap77, Nr1i3, Azin2, Spen, Prkch, Notch4, Aard, Mdfi, 4931440P22Rik, G630016G05Rik,
D030034A15Rik, Acvrl1, Pttg1ip2, Sp8, EG666692, Plcd3, Tlr5, Map3k5, Cdk5r2, Defa23, Pcdh8, Serpinb9e, C81272, Tarm1, Bdh2, Gucy1b1, St3gal6, Ankrd44, 1700018B24Rik, Gzmg, Ptpru, Samsn1, 4930458D05Rik, 4930453H23Rik, Cyp2a5,
Rpl27a-ps2, Akr1c6, Etnk2, Ly6k, Ccser1, Gm9839, Cyp2b19, Dop1b, 2010010A06Rik, Mptx1, Samd11, LOC433944, GM257, Gria3, Eldr, Gm4793, V1RA3, 6720468P15Rik, Nxpe4, Pdhx, Tal1, 8430426J06Rik, D930032P07Rik, Cstdc1, Bcl11a,
Npvf, Spice1, Speer4cos, Mtarc1, Or1e17, Aadacl2, Tbx20, Cacna1s, Tmem59l, Defb19, Tbc1d21, Ins2, Cmklr2, Ube2q2l, D630036G22Rik, C1ql1, Zfp109, Serpinb9g, Dhrs2, Cyp27b1, Gatd3a, Cd22, Or1e1f, Pakap, Nos1ap,
Gsg1, Scgb1c1, Golgb1, Orai1, Ctf2, Onecut1, Huwe1, 1810012K16Rik, 2410152P15Rik, Ptprd, 2700033N17Rik, 1700017M07Rik, 4930573C15Rik, C730014E05Rik, Csta2, Nckap5, Zhx1, Shank3, Fbp1, Hoxc13, mt-Atp6, C1qtnf5, Ttc16, Foxc2, Apol7e,
Cdkl3, Col6a2, Syt10, Hsd17b2, 4930539J05Rik, Chrdl1, Efhd1, Paqr6, Poln, Zfp951, Rpl8, Oprm1, Bcl6, GM6617, H2ac23, 1700066B17Rik, 5730419F03Rik, Cracd, Mroh4, 1700007H22Rik, 2700054A10Rik, Hoxd4, Gsdmc, Chpf2, A930012O16Rik,
Upf3b, Porcn, EG328082, 4930539N22Rik, Barx1, Gm38407, Hoxd13, B130020M22RIK, Rnf186, Or13g1, Gm5105, Islr2, H2ac13, Hormad2, C230088H06Rik, Mzt1, D4Ertd681e, E330033J05Rik, Il4i1, Htr3a, Notch1, Panct2, Dnah2, 4833418N02Rik, Ric3,
Apol7b, Rps15a, Nr2e3, Hoxb13, Arl6ip6, Sbk3, Ankrd42, Ccdc169, Cul5, Muc1, Esr1, Or52n2c, 6430503K07Rik, Gpc4, Rsph10b, Meis2, Pbxip1, Tpsg1, Spns3, Otx1, Ccdc15, Rpl36al, Il6ra, Ttll7, Mroh3,
2900011G08Rik, Kcnmb2, Gas5, 4930421P07Rik, Nova1, Rasal3, Gm12866, Lalba, Nutm2, Ucma, 1700030A11Rik, Rpsa, Colq, Zfp711, Elf4, Gm1627, Cdhr18, Duxf3, Pabpc6, Vax1, Defa29, Casq1, Stk32b, Efcab3, Treml1,
Fibin, Acox2, A830035A12Rik, Trim55, Ptpn20, Thrsp, Krtap5-1, Ablim2, Atg4c, Abca6, Or5an6, 5730437C11Rik, Tmem178b, Grb14, A330049N07Rik, Gata3, Nlrp10, Tie1, Btf3-ps5, Pabpc1, Wnt5a, Mfng, Mdk, Gja3, Syne1,
0610040B10Rik, Camk2n1, Krt27, 1700034K08Rik, 2010013B24Rik, T, Xlr, 4930433N12Rik, Wnt2b, Or6c217, Ranbp1, Odad4, Camk1d, Cytl1, Klk13, Acss3, Ccl19, Gm7929, Cpa5, Pgk2, Usp15, Glis1, Srst, Pdk2, Nkx6-3,
Layn, Ifnb1, Aqp5, 1700109H08Rik, Tmem89, Prp2

Set: MSC-19796622
Study: PMID:19796622
